microRNA: mmu-miR-5617-5p
Species: Mus musculus
Database: DIANA-TarBase v9

Targets supported by HITS-CLIP (1):
Prkdc
